High-output congestive heart failure
Homo sapiens, Human Phenotype Ontology gene annotations

A form of heart failure characterized by elevated cardiac output. This may be seen in patients with heart failure and hyperthyroidism, anemia, pregnancy, arteriovenous fistulae, and others.

Identifier: HP:0001722
Parent terms: is a Congestive heart failure

Genes with this phenotype in their diseases (5):
- RYR1 (ryanodine receptor 1): Malignant hyperthermia of anesthesia (ORPHA:423, occasional)
- ENG (endoglin): telangiectasia, hereditary hemorrhagic, type 1 (OMIM:187300)
- CACNA1S (calcium voltage-gated channel subunit alpha1 S): Malignant hyperthermia of anesthesia (ORPHA:423, occasional)
- RASA1 (RAS p21 protein activator 1): Parkes Weber syndrome (ORPHA:90307, frequent)
- HBB (hemoglobin subunit beta): Beta-thalassemia intermedia (ORPHA:231222, occasional); Unstable beta globin chain variant disease (ORPHA:231226, very rare); Beta-thalassemia major (ORPHA:231214, occasional)
